Gene list: PMC9336541-Table 3.XLSX-C-vs-H6-L Filter annot-Unnamed 18 HMX1
Species: Homo sapiens
Database: Enrichr library Rummagene transcription factors
Study: PMC9336541
Set type: gene sets mined from supplementary tables of open-access papers
Resource: https://rummagene.com/

Genes (1836):
A2M, A4GALT, ABCA1, ABCB9, ABCC1, ABCC10, ABCC5, ABHD14B, ABHD4, ABL1, ABTB2, ACAA1, ACACA, ACAD10, ACADS, ACAT1, ACAT2, ACBD4, ACBD6, ACHE, ACIN1, ACKR3, ACOT8, ACSL1, ACSS2,
ACTB, ACTG1, ACTN4, ADA, ADAM15, ADAMTSL4, ADCK1, ADCY4, ADGRA2, ADGRF4, ADGRL2, ADI1, ADM, ADNP, ADORA2B, ADPRM, ADPRS, AEN, AFDN, AGPAT2, AHCTF1, AHCY, AIF1, AIFM2, AIRE,
AJUBA, AKAP13, AKAP6, AKAP9, AKNA, AKR1B1, AKR1C1, AKR1C2, AKR1C3, AKR1C4, AKR7A2, AKR7A3, AKR7L, ALDH1L2, ALDH2, ALDH4A1, ALDOA, ALDOC, ALKBH7, ALS2CL, AMDHD2, AMN, AMPD2, AMZ2, ANAPC1,
ANAPC4, ANAPC7, ANKH, ANKHD1, ANKHD1-EIF4EBP3, ANKIB1, ANKRD10, ANKRD12, ANKRD13A, ANKRD13C, ANKRD17, ANKRD26, ANKRD27, ANKRD29, ANKRD44, ANKRD49, ANO1, ANXA6, AP1G1, AP1M2, AP2A1, APBB2, APC, AQP3, ARAP3,
ARFGAP3, ARFGEF1, ARFGEF2, ARG2, ARHGAP23, ARHGAP35, ARHGEF12, ARHGEF2, ARHGEF26, ARID1A, ARID2, ARL3, ARL6IP5, ARNT2, ARPC1B, ARPIN, ARRB2, ARRDC2, ARRDC4, ARSA, ARTN, ASH1L, ASNS, ASPHD2, ASRGL1,
ATAD1, ATAD2, ATG2B, ATMIN, ATOX1, ATP10B, ATP11A, ATP12A, ATP2A2, ATP2B1, ATP2C2, ATP5F1D, ATP5F1E, ATP5F1EP2, ATP6V0A1, ATP6V0B, ATR, ATRAID, ATRX, ATXN1L, ATXN7, ATXN7L2, AVPI1, B4GALNT1, B4GALT5,
B4GAT1, BABAM2, BAK1, BATF2, BAZ1B, BBX, BCKDHB, BCL2L14, BCL6, BCLAF1, BID, BIN1, BIRC6, BLM, BLOC1S3, BLTP3A, BLVRA, BLVRB, BMI1, BMP4, BMPR1A, BOC, BOD1L1, BOLA1, BPHL,
BPTF, BRCA2, BRCC3, BRD10, BRD2, BRF1, BRI3, BRI3BP, BRPF3, BSCL2, BTAF1, BTBD2, BTC, C1QBP, C1RL, C2CD3, C3, CAB39L, CABLES2, CALCOCO1, CAMK2D, CAMSAP1, CAMSAP2, CAMSAP3, CAND1,
CAPN7, CAPZB, CARD10, CASTOR1, CASTOR2, CASTOR3P, CAV2, CAVIN3, CBX4, CBX5, CBX7, CC2D1A, CC2D1B, CCAR1, CCAR2, CCDC137, CCDC138, CCDC14, CCDC32, CCDC40, CCDC47, CCDC80, CCDC9B, CCN2, CCND1,
CCND3, CCNI, CCNL1, CCNT2, CCNYL1, CCNYL2, CCNYL3, CCS, CCT6A, CCT8, CD37, CD59, CD81, CD9, CDC20, CDC25A, CDC42EP1, CDC42EP4, CDC42EP5, CDC45, CDH6, CDK10, CDK13, CDKN1A, CDKN2D,
CEACAM1, CEACAM19, CEACAM5, CEACAM6, CEACAM7, CEBPZ, CENPF, CEP104, CEP135, CEP162, CEP250, CEP43, CERCAM, CERT1, CES3, CETN2, CFAP54, CFH, CFTR, CGNL1, CHAF1A, CHAF1B, CHCHD10, CHD3, CHD6,
CHD7, CHD8, CHD9, CHKA, CHM, CHRD, CHST10, CHST4, CHST9, CIRBP, CITED2, CKB, CLASP2, CLCA1, CLCN2, CLEC11A, CLIC4, CLOCK, CLPP, CLRN3, CLSPN, CMBL, CMTM7, CNDP2, CNOT1,
CNOT3, CNTRL, COL1A1, COL8A1, COMMD3-BMI1, CORO1B, CORO2A, CPSF3, CPSF6, CPT1A, CPT2, CRAMP1, CREB3L2, CREB3L3, CREB5, CREBBP, CREBZF, CREG1, CRELD2, CRIP1, CRY2, CRYZ, CSDC2, CSE1L, CSF1,
CSNK2A2, CSRP2, CST3, CSTB, CTAGE1, CTAGE15, CTAGE4, CTAGE6, CTAGE8, CTAGE9, CTC1, CTDSPL, CTH, CTIF, CTNND1, CTSA, CTSH, CTSK, CTSL, CTSV, CTSZ, CUL4A, CUL5, CXCL1, CXCL16,
CXCL2, CXCL3, CYB5R3, CYB5R5, CYLD, CYP2W1, DAB2, DACH1, DAG1, DAP, DAPK1, DAPK3, DBNDD1, DCAF6, DCTN2, DDAH2, DDIT3, DDIT4, DDT, DDTL, DDX19A, DDX31, DDX39B, DDX3X, DDX46,
DDX5, DDX51, DDX60, DEF8, DEGS1, DENND6B, DGAT1, DHCR7, DHDH, DHRS1, DHRS11, DHRS4, DHRS4L1, DHRS4L2, DHX34, DHX36, DHX58, DHX9, DICER1, DIDO1, DIP2A, DIS3, DIS3L, DKK3, DLG5,
DMAP1, DMBT1, DMPK, DMTF1, DNAJA1, DNAJB1, DNAJC1, DNAJC13, DNAJC7, DNAJC9, DNASE1, DNASE1L1, DNASE2, DNM1L, DNMT1, DNMT3B, DOCK1, DOP1A, DOP1B, DPH7, DPM3, DPP9, DPY19L3, DPYSL2, DSC2,
DTNA, DUSP1, DYNLT1, DYRK1A, DZANK1, E2F1, E2F4, ECH1, ECHDC1, ECI1, ECI2, ECM1, ECPAS, EDF1, EDN1, EEF1B2, EEF1D, EEF1G, EEF2, EEF2K, EFEMP1, EFHC1, EFHD2, EFNA3, EFNB1,
EGLN1, EGR1, EGR2, EHD3, EIF2AK4, EIF2B2, EIF3B, EIF3F, EIF3K, EIF4B, EIF4EBP1, EIF4EBP2, EIF4ENIF1, EIF4G1, EIF4G2, EIF4G3, EIF5, EIF5B, ELAPOR1, ELF2, ELF4, ELMO1, ELMO2, ELOA, ELOVL6,
ELP1, EML2, EML3, ENDOD1, ENOX1, ENOX2, EP300, EP400, EPAS1, EPC1, EPHA2, EPHB2, EPHX1, EPHX2, EPM2AIP1, EPN2, EPPK1, EPS8L1, ERBB3, ERCC6, ERF, ERO1A, ESD, ESPN, ETHE1,
ETNK1, EXT1, EYA1, F11R, F2RL1, F2RL2, FAAH, FADS2, FAH, FAM110D, FAM120A, FAM131C, FAM151A, FAM174A, FAM177A1, FAM193A, FANCA, FANCI, FASN, FAT1, FAU, FBLN5, FBRS, FBXL17, FBXL19,
FBXL2, FBXO38, FBXO9, FCGRT, FDXR, FGFR1, FGFR3, FGR, FHL3, FIBP, FILIP1L, FLAD1, FLCN, FLNC, FLOT1, FLRT3, FMC1, FMC1-LUC7L2, FMNL1, FNBP4, FOS, FOSB, FOXJ1, FOXQ1, FOXRED2,
FRAS1, FREM2, FRRS1, FSCN1, FSTL3, FTH1, FTL, FUCA1, FUS, G6PD, GAB2, GAB4, GABARAPL1, GABARAPL3, GABPA, GABRP, GADD45A, GADD45B, GAK, GALK1, GALM, GALNT10, GALNT18, GALT, GAPDH,
GAPVD1, GART, GBA1, GBP1, GBP2, GBP3, GBX1, GCHFR, GCLC, GCSH, GDNF, GDPD5, GEMIN5, GFM2, GFOD1, GFUS, GGA1, GGA3, GHR, GIGYF1, GIGYF2, GINS2, GINS4, GIT2, GLIPR1,
GLIS2, GLMP, GLS, GLS2, GM2A, GNAI1, GNAQ, GNG2, GNL3, GOLGA4, GOLGB1, GOLIM4, GON4L, GPATCH4, GPR153, GPR157, GPR176, GPT2, GPX1, GPX2, GPX3, GRHL2, GRINA, GRK5, GSN,
GSR, GSS, GSTA1, GSTA2, GSTA3, GSTA5, GSTK1, GSTO1, GTF2H1, GTF2I, GTPBP1, GTPBP2, GXYLT1, H1-10, H2AJ, HABP4, HAS3, HAUS5, HBEGF, HCFC1, HCFC1R1, HCFC2, HCN2, HDAC11, HDAC5,
HDAC7, HDDC3, HDGF, HDGFL2, HDHD2, HEATR1, HECTD1, HECTD4, HELLS, HEMK1, HERC1, HERC2, HERPUD1, HERPUD2, HEXB, HEXIM1, HIBADH, HILPDA, HIPK3, HLA-DMB, HMBOX1, HMG20B, HMGA1, HMGCL, HMGCS1,
HMOX1, HNF4G, HNRNPA0, HNRNPA2B1, HNRNPH3, HNRNPM, HNRNPR, HNRNPU, HS1BP3, HSBP1, HSD11B1, HSD17B8, HSF4, HSP90AA1, HSP90AA4P, HSPA8, HSPB1, HSPG2, HSPH1, HTRA1, HYAL1, IARS1, IARS2, ICAM1, ICMT,
ID4, IDH1, IDH2, IER2, IER3, IER3IP1, IFFO2, IFI27, IFI27L1, IFI27L2, IFI30, IFI35, IFITM1, IFITM3, IFNGR2, IFT43, IGFALS, IGFBP3, IGSF23, IGSF3, IGSF9, IKBKB, IKZF2, IL18BP, IL6,
IL6ST, IMP4, IMPA2, IMPDH1, INF2, INHBA, INHBE, INSIG1, INTS7, IPO5, IPO9, IQGAP3, IRAK1, IRF2BP2, ISG15, ITCH, ITFG2, ITGA5, ITGB6, ITM2C, ITPK1, JCAD, JMJD1C, JPT1, JUN,
JUNB, JUND, KANSL2, KAT6B, KATNAL1, KAZALD1, KCNK5, KCNK6, KCNQ5, KDELR3, KDM2A, KDM4A, KDM4B, KHNYN, KIAA0513, KIDINS220, KIF13A, KIF21B, KIF23, KIF5B, KLF11, KLF2, KLHL21, KLHL22, KLHL30,
KLHL4, KMT2A, KMT2B, KMT2C, KMT2D, KMT2E, KNTC1, KPNA2, KRT17, KRT6A, KRT6B, KRT6C, KTI12, KTN1, LAGE3, LAMA1, LAMA5, LAMB2, LANCL1, LASP1, LAT2, LATS1, LCN2, LDHB, LDLRAP1,
LENG8, LEO1, LEPROT, LGALS1, LGALS9, LGALS9B, LGALS9C, LGI2, LIM2, LIMK1, LIN54, LIPG, LMO4, LMTK1, LOXL1, LOXL2, LPCAT3, LPIN2, LPIN3, LRCH1, LRCH3, LRIG1, LRIG3, LRP1, LRP6,
LRRC20, LRRC37A, LRRC37A2, LRRC37A3, LRRC37B, LRRC45, LRRC46, LRRC8C, LRRIQ1, LSM4, LSS, LTF, LTV1, LURAP1L, LY6G6C, LY96, MACF1, MACROD1, MAD1L1, MADD, MAGED1, MAGI3, MAL, MALT1, MAN1C1,
MANBAL, MANEAL, MANSC1, MAP1A, MAP1B, MAP3K14, MAP3K8, MAPK13, MAPKAPK3, MAPRE3, MAPT, MARCKSL1, MATK, MATR3, MAU2, MAZ, MBD3, MBNL3, MCM3AP, MCM4, MDFIC, MDN1, ME1, MECOM, MED1,
MED13L, MED28, MED6, MELTF, MET, METAP2, METTL21A, METTL23, MFGE8, MFSD12, MGST1, MGST3, MIA, MIA2, MICA, MICALL2, MICB, MICOS10-NBL1, MID2, MIDEAS, MIEN1, MIIP, MIMS2, MINDY1, MISP,
MISP3, MKI67, MKRN2OS, MLLT10, MMD, MMP13, MMP7, MNMIP1, MOK, MPG, MPRIP, MPV17L2, MRNIP, MRPL10, MRPL34, MRPL48, MRPS18B, MRRF, MRS2, MST1, MST1L, MST1R, MT-ATP6, MT-CO1, MT-CO2,
MT-ND1, MT-ND3, MT-ND5, MTDH, MTERF3, MTHFD1L, MTHFD2, MTMR1, MTMR11, MTMR6, MTO1, MTRR, MTSS1, MUC20, MUC5B, MVB12A, MVD, MVP, MX1, MX2, MXD3, MYCL, MYCLP1, MYCN, MYDGF,
MYL9, MYO19, MYO1B, MYORG, MYSM1, MZF1, MZT2A, MZT2B, NAA16, NAGA, NAGK, NARF, NASP, NBL1, NCAPD3, NCBP1, NCCRP1, NCDN, NCKAP5, NCLN, NCOA6, NCOR1, NDRG1, NDRG2, NDST1,
NDUFS8, NDUFV1, NEK10, NEK6, NEMF, NEO1, NET1, NEU1, NEURL1B, NF1, NFKB2, NFKBIE, NFKBIZ, NIM1K, NINL, NIPBL, NISCH, NIT2, NKG7, NKTR, NLK, NLN, NLRX1, NOA1, NOC3L,
NOL6, NOL9, NOLC1, NOP14, NOP2, NOTCH3, NPC1, NPC2, NPLOC4, NPNT, NQO2, NR2C2, NR4A1, NRARP, NRDC, NRP2, NSMCE1, NSRP1, NSUN2, NSUN4, NTAQ1, NTPCR, NUAK2, NUCLEOLIN, NUDCD1,
NUDT4, NUMBL, NUP155, NUP160, NUP188, NUP210, NXF1, OAS2, OCEL1, ODC1, ODF2L, OGFOD2, OGFOD3, OGT, OLFML2A, OPTN, ORC2, OSBPL9, OSER1, OSGIN1, OSR1, OSR2, OTUD4, OTUD6B, P3H1,
P3H2, PABIR2, PABPN1, PACC1, PACSIN1, PAFAH2, PALMD, PAM, PANK1, PANX2, PAPOLG, PAQR5, PARD3B, PARM1, PASK, PAXBP1, PAXX, PC, PCDH7, PCED1A, PCF11, PCGF5, PCM1, PCNA, PCNT,
PCNX3, PCSK6, PDCD11, PDCD6IP, PDE4B, PDGFB, PDHB, PDK2, PDLIM1, PDLIM2, PDPK1, PDPK2P, PDS5A, PDXDC1, PDXDC2P, PDXK, PDZD11, PEF1, PEG10, PELI1, PEPD, PFKFB4, PGAP1, PGAP6, PGM1,
PGP, PGPEP1, PHACTR2, PHETA1, PHF12, PHF3, PHGDH, PHIP, PHKB, PHLDB1, PHLPP2, PHRF1, PHYH, PI4K2A, PI4KA, PIAS1, PIBF1, PIEZO1, PIGA, PIK3CD, PIK3IP1, PINK1, PIP4K2A, PIR, PJA1,
PKD1, PKD2, PKHD1, PKN1, PKNOX1, PKP2, PKP4, PLA2G3, PLAAT3, PLAC8, PLAGL1, PLAU, PLAUR, PLCD1, PLEKHA2, PLEKHA8, PLEKHA8P1, PLEKHF1, PLEKHG2, PLEKHG3, PLET1, PLIN3, PLK2, PLK3, PLLP,
PLS1, PLXDC2, PLXNA3, PLXNB1, PLXNB2, PMM1, PMM2, PNISR, PNN, PNPO, PNPT1, PODXL, POFUT4, POGLUT1, POGZ, POLA1, POLD4, POLE, POLL, POLR1A, POLR2G, POLR2I, POLR3E, POLR3GL, POMT1,
POSTN, PPFIA1, PPIC, PPM1J, PPP1R13L, PPP1R14A, PPP1R35, PPP1R3C, PPP1R7, PPP2R1B, PPP2R2C, PPP2R3B, PPP4R3A, PPP4R3B, PPP6R1, PRAF2, PRDM15, PRDX1, PRDX2, PREX1, PRICKLE2, PRKCZ, PRKD3, PRP4K, PRPF38B,
PRPF39, PRPF40A, PRR15L, PRR22, PRRC2A, PRRC2B, PRRC2C, PRRG1, PRRT1B, PRSS12, PRSS16, PRXL2B, PSAPL1, PSAT1, PSCA, PSENEN, PSG1, PSG3, PSG4, PSG6, PSG7, PSG8, PSG9, PSMB8, PSMB9,
PSMD1, PSME2, PSME4, PTCD3, PTGER4, PTGFRN, PTGR3, PTPN11, PTPN13, PTPN14, PTPN6, PTPRF, PTRH1, PUS7, PUSL1, PWP2, PXDC1, PYCR1, QDPR, QPCTL, R3HCC1, R3HDM1, R3HDM4, RAB11FIP2, RAB11FIP3,
RAB11FIP4, RAB11FIP5, RAB13, RAB15, RAB19, RAB7B, RABAC1, RABEPK, RABL3, RAD50, RAI1, RALGAPA2, RALGAPB, RANBP2, RAP2A, RARRES2, RASGRP1, RASSF1, RASSF8, RBBP6, RBBP8, RBM25, RBM33, RBM38, RBM39,
RBM5, RBMS2, RBMX, RC3H1, RCAN3, RCVRN, RDH14, RECQL4, RELB, REPIN1, REXO4, RFC2, RFTN1, RFX7, RGCC, RGMB, RGS20, RHOC, RHOG, RHOT2, RIC8B, RIF1, RIMS3, RIMS4, RIOX1,
RIPK1, RLF, RND1, RNF114, RNF19B, RNF215, ROGDI, RP9, RPAP1, RPGRIP1L, RPL10A, RPL13A, RPL17, RPL24, RPL29, RPL35A, RPL36, RPL37A, RPL37AP8, RPL7A, RPLP0, RPLP0P6, RPLP1, RPN2, RPP30,
RPRD1A, RPS11, RPS15A, RPS16, RPS2, RPS21, RPS26, RPS26P11, RPS27A, RPS3, RPS6KB1, RPS8, RRAGC, RRAS, RRP12, RSRC2, RSRP1, RTEL1, RTN2, RTN3, RTN4RL2, S100A1, S100A13, S100A14, S100A16,
S100A5, S100A6, S100A9, SAA1, SAA2, SACM1L, SAFB, SAFB2, SAP30L, SAT1, SATB2, SBNO1, SCAF11, SCAF4, SCAND1, SCARB1, SCFD1, SDC1, SDC4, SDCBP2, SDF2L1, SDHC, SEC16A, SEC24D, SECISBP2L,
SELENBP1, SELENOM, SELENOP, SELENOS, SEMA3C, SEMA3D, SEMA4A, SEMA4G, SENP1, SENP6, SERPINB1, SERPINB6, SERPINB9, SERPINF1, SERPINF2, SERPING1, SERPINH1, SESN2, SETD1A, SETD2, SETD5, SETX, SEZ6L2, SF3B1, SF3B3,
SFI1, SFPQ, SFSWAP, SGK1, SGSH, SH2B1, SH3BGRL3, SH3YL1, SHARPIN, SHC1, SHISA4, SHISA5, SHLD2, SIDT2, SIGLEC10, SIGLEC11, SIGLEC16, SIRPA, SIX4, SLC16A10, SLC16A12, SLC16A14, SLC17A5, SLC1A1, SLC25A23,
SLC25A33, SLC26A2, SLC2A2, SLC2A6, SLC2A8, SLC30A3, SLC34A3, SLC35F5, SLC36A1, SLC38A2, SLC38A3, SLC39A9, SLC3A2, SLC41A1, SLC44A4, SLC45A4, SLC48A1, SLC4A2, SLC66A2, SLC66A3, SLC67A1, SLC68A1, SLF2, SLPI, SLTM,
SMAD6, SMARCA1, SMARCA2, SMARCAD1, SMARCD2, SMC2, SMC3, SMC4, SMG1, SMIM1, SMIM10, SMIM10L1, SMIM10L2A, SMIM10L2B, SMIM11, SMIM29, SMO, SMPD4, SMPDL3B, SMTN, SNAI1, SNAI2, SNAPC4, SNAPIN, SND1,
SNED1, SNTB2, SNX19, SNX8, SOCS5, SON, SOWAHB, SOX2, SOX6, SOX9, SP140, SP140L, SPACA6, SPATA20, SPCS1, SPECC1, SPEF1, SPEN, SPPL2B, SPR, SPRY1, SPRYD3, SPTB, SPTBN2, SRCAP,
SREK1, SRP72, SRPK1, SRRT, SRSF1, SRSF10, SRSF11, SRSF2, SRSF5, SRSF6, SRXN1, SS18, SSB, SSR2, ST3GAL1, ST3GAL4, ST6GALNAC4, ST6GALNAC6, STAT5A, STAT5B, STK10, STK4, STMN1, STX1B, STX8,
STXBP5, SUGP2, SULF1, SULF2, SUMF2, SUPT3H, SVBP, SYNC, SYNCRIP, SYNE1, SYNE2, SYNE3, SYNGR1, SYNRG, SYTL2, SZT2, TADA2B, TADA3, TAF10, TAF4B, TAF8, TAGLN, TANGO2, TAP1, TASOR,
TASOR2, TBC1D22A, TBX2, TCAF1, TCEA3, TCERG1, TCF7L2, TCHP, TCIM, TCOF1, TCP1, TCP11L1, TEAD1, TEP1, TESK1, TET3, TFB2M, TFDP1, TFDP3, TFRC, TGFBR2, TGM2, THNSL2, THOC1, THOC2,
THSD4, TIA1, TICRR, TIMP1, TIMP2, TIMP4, TINAGL1, TJP3, TK2, TMBIM1, TMCC3, TMCO4, TMED3, TMED5, TMEM106A, TMEM107, TMEM134, TMEM141, TMEM14A, TMEM151B, TMEM154, TMEM165, TMEM184B, TMEM205, TMEM214,
TMEM245, TMEM45B, TMEM50A, TMEM50B, TMEM51, TMEM52, TMEM59L, TMEM63B, TMEM63C, TMEM67, TMEM70, TMEM9, TMEM92, TMSB10, TMSB4X, TMTC3, TNFAIP2, TNFAIP3, TNFRSF12A, TNFSF9, TNIP1, TNNI3, TNNT1, TNPO1, TNRC18,
TNRC6A, TNS3, TOM1, TOM1L2, TOMM34, TONSL, TOP1, TOPBP1, TOR4A, TP53BP1, TP53I13, TP73, TPR, TRA2B, TRAF1, TRAF2, TRAF3IP2, TRAFD1, TRAK1, TRAPPC6A, TREH, TRIB3, TRIM25, TRIM35, TRIM47,
TRIO, TRIP13, TRIT1, TRMT9B, TRPC6, TRPM4, TRPV2, TRPV6, TRRAP, TSC1, TSLIG3C, TSNAX, TSNAXIP1, TSPAN1, TSPAN15, TSPAN17, TSPAN31, TSPAN33, TTC1, TTC14, TTC27, TTC3, TTC38, TTC9, TUBB2A,
TUBB4B, TUFT1, TWF2, TWSG1, TXNDC12, TXNIP, TXNRD1, TYRO3, U2AF2, UBA2, UBA52, UBALD2, UBE2L6, UBE2S, UBL7, UBP1, UBR2, UBR3, UBR5, UBXN1, UGP2, UHRF1, ULK3, UNC13A, UNC45B,
UNC5CL, UNK, UQCC2, URB1, UROD, USHBP1, USP15, USP16, USP18, USP20, USP24, USP25, USP32, USP34, USP40, USP41P, USP47, USP54, USP6, USP6NL, USP7, USP8, UTP20, UTP25, VAMP3,
VAMP8, VGF, VILL, VIM, VIPR1, VKORC1, VLDLR, VMP1, VPS13A, VPS13B, VPS13D, VPS26C, VPS37B, VPS37C, VPS37D, VPS50, VRK1, VSIG10, VTCN1, VWA1, WAC, WARS1, WASHC5, WBP2, WDFY2,
WDR26, WDR4, WDR62, WDR90, WDR91, WDR97, WFDC1, WFDC2, WIPI1, WNK1, WNK3, WNT11, WNT5B, WNT7B, WTIP, WWC1, WWC2, WWP1, WWTR1, XBP1, XKR8, XRCC6, XRN1, XRN2, YBX3,
YIF1A, YIF1B, YIPF2, YLPM1, YPEL1, YPEL2, YPEL5, YWHAB, YY1AP1, ZBED5, ZBTB18, ZBTB40, ZC3H11A, ZC3H11B, ZC3H14, ZC3H7B, ZCCHC14, ZCCHC2, ZCCHC8, ZDHHC14, ZDHHC20, ZDHHC24, ZFAND2A, ZFC3H1, ZFHX2,
ZFP28, ZFP30, ZFP36, ZFP36L2, ZFP91, ZFPM2, ZFR, ZFX, ZFYVE27, ZHX1, ZMYM1, ZMYM2, ZMYND11, ZMYND8, ZNF185, ZNF236, ZNF24, ZNF260, ZNF276, ZNF280C, ZNF292, ZNF324, ZNF324B, ZNF326, ZNF335,
ZNF446, ZNF454, ZNF654, ZNF664, ZNHIT1, ZSCAN25, ZSWIM8, ZW10, ZXDC, ZZEF1, ZZZ3
